microRNA set: EWSR1
Species: Homo sapiens
Database: miEAA, NPInter mature

microRNAs (164):
hsa-miR-145-3p hsa-miR-520g-3p hsa-miR-3183 hsa-miR-362-5p hsa-miR-183-3p hsa-miR-125b-5p hsa-miR-675-3p hsa-miR-548k hsa-miR-491-3p hsa-miR-26a-1-3p hsa-miR-16-2-3p hsa-miR-1301-3p hsa-miR-4676-3p hsa-miR-600 hsa-miR-1468-5p hsa-miR-381-3p hsa-miR-196a-3p hsa-miR-298 hsa-miR-134-5p hsa-miR-892c-3p hsa-miR-1290 hsa-miR-361-3p hsa-miR-30b-3p hsa-miR-568 hsa-miR-587
hsa-miR-2053 hsa-miR-412-3p hsa-miR-670-5p hsa-miR-105-3p hsa-miR-494-3p hsa-miR-379-3p hsa-miR-3145-3p hsa-miR-3185 hsa-miR-4320 hsa-miR-3133 hsa-miR-519e-3p hsa-miR-199a-5p hsa-miR-516b-3p hsa-miR-3126-3p hsa-miR-659-3p hsa-miR-410-3p hsa-miR-33a-3p hsa-miR-570-3p hsa-miR-7-1-3p hsa-miR-590-3p hsa-miR-548n hsa-miR-655-3p hsa-miR-562 hsa-miR-541-3p hsa-miR-23a-3p
hsa-miR-154-3p hsa-miR-1264 hsa-miR-32-3p hsa-miR-593-3p hsa-miR-548x-3p hsa-miR-665 hsa-miR-3148 hsa-miR-302a-3p hsa-miR-429 hsa-miR-567 hsa-miR-629-3p hsa-miR-216a-3p hsa-miR-513a-3p hsa-miR-524-3p hsa-miR-548d-3p hsa-miR-3159 hsa-miR-340-5p hsa-miR-499a-3p hsa-miR-4307 hsa-miR-30d-3p hsa-miR-944 hsa-miR-224-3p hsa-miR-323b-3p hsa-miR-196b-3p hsa-miR-409-5p
hsa-miR-513b-5p hsa-miR-3118 hsa-miR-532-3p hsa-miR-7-2-3p hsa-miR-202-3p hsa-miR-4267 hsa-miR-299-3p hsa-miR-591 hsa-miR-223-3p hsa-miR-195-3p hsa-miR-143-3p hsa-miR-877-3p hsa-miR-323a-3p hsa-miR-3192-5p hsa-miR-200c-3p hsa-miR-548c-3p hsa-miR-1284 hsa-miR-569 hsa-miR-9-3p hsa-miR-6884-5p hsa-miR-1252-5p hsa-miR-543 hsa-miR-452-3p hsa-miR-3171 hsa-miR-23b-3p
hsa-miR-935 hsa-miR-3154 hsa-miR-199b-5p hsa-miR-3143 hsa-miR-4282 hsa-miR-29b-2-5p hsa-miR-125b-2-3p hsa-miR-448 hsa-miR-340-3p hsa-miR-200b-3p hsa-miR-302d-3p hsa-miR-149-3p hsa-miR-522-3p hsa-miR-142-3p hsa-miR-30c-1-3p hsa-miR-1238-3p hsa-miR-106b-3p hsa-miR-487a-3p hsa-miR-579-3p hsa-miR-1299 hsa-miR-615-3p hsa-miR-1178-3p hsa-miR-4319 hsa-miR-409-3p hsa-miR-4326
hsa-miR-4299 hsa-miR-338-3p hsa-miR-29b-1-5p hsa-miR-450b-3p hsa-miR-17-3p hsa-miR-328-3p hsa-miR-630 hsa-miR-641 hsa-miR-556-3p hsa-miR-423-5p hsa-miR-485-3p hsa-miR-329-3p hsa-miR-125a-3p hsa-miR-186-3p hsa-miR-296-3p hsa-miR-582-3p hsa-miR-642a-5p hsa-miR-31-5p hsa-miR-561-3p hsa-miR-515-3p hsa-miR-300 hsa-miR-106a-3p hsa-miR-424-3p hsa-miR-26a-2-3p hsa-miR-550a-3p
hsa-miR-520h hsa-miR-130b-3p hsa-miR-30e-3p hsa-miR-1246 hsa-miR-21-3p hsa-miR-103a-2-5p hsa-miR-30a-3p hsa-miR-653-5p hsa-miR-302b-3p hsa-miR-219a-2-3p hsa-miR-136-3p hsa-miR-100-5p hsa-miR-3163 hsa-miR-3065-3p
